hsa-miR-4528
Homo sapiens, Harmonizome dataset TargetScan Predicted Nonconserved microRNA Targets

Link: http://www.targetscan.org/cgi-bin/targetscan/vert_70/targetscan.cgi?mirg=hsa-miR-4528
Set type: microRNA
Association: target gene-microRNA associations predicted using nonconserved miRNA seed sequences
Measurement: association by computational motif search

Genes (492):
PAPSS2, SLC37A3, GIMAP2, BCLAF3, SNAPC3, ZNF16, FOXR2, EML1, DRC11, ANP32E, ZNF506, AP5M1, ODR4, ABHD3, OCIAD1, CMYA5, CUL1, CCL2, CFL2, TMEM184C, ZNF354B, IGDCC4, ZFYVE28, LCTL, NCSTN,
ME1, ZNF37A, GLYATL3, TAF9, RPGR, SLC52A1, TVP23C, IQCH, DENND4C, ACP3, TMPRSS12, TEX12, NHLRC2, PPIL3, LRRC7, CR1, ZNF441, CA12, DYNC2H1, LHCGR, MITD1, ZNF180, SH3BGRL, ZNG1F, ZNG1E,
ZNG1C, ZNF571, ZNG1A, EPYC, PCDH15, TSEN2, ADCY7, OSBPL1A, IFT27, PARP4, ZFR, RTKN2, AGMO, CHP2, ZFP2, FCGR2A, MGST1, LRRC34, LRRC70, IL36G, NAMPT, RBM17, ZNF160, GABRR1, TRA2B,
EPDR1, HBS1L, ZNF600, MSANTD4, PLPP3, TMEM168, RNLS, VPS26A, ETNPPL, FKBP15, IL6, B2M, PCNX4, SFT2D3, SYNJ2, SUCNR1, CP, UBA3, POLR3B, DLX3, CAV2, TEP1, ZNF569, PI15, ITGB5,
POLR1F, SLC39A12, ZFAND4, GK2, RBAK, GDI2, AKR1D1, AGK, ZNG1B, ABCA1, CHST9, NR2E3, ZC3H4, MMP8, ZNF677, SLC44A5, SLITRK4, EIF1AD, DMTN, APPL2, MSANTD3-TMEFF1, TMEFF1, CUL2, MCUR1, FLRT3,
PTH2R, IBSP, PARP9, GYPA, HMGXB4, SCAPER, SELENOT, DCK, ZNF223, MAT2A, RDH14, FBXL14, MYCBP, NGLY1, MSR1, ZNF284, NT5C1B-RDH14, ABCB5, SLC10A7, MTX2, LRP5L, SLC25A21, AZI2, PGM2, RFXAP,
IRAK1BP1, STYX, SYNRG, ABCA10, LHX9, HORMAD1, TSNAX, ZBTB8A, PCDH7, RREB1, PCTP, MUC15, SRGN, ZHX1, KIF23, C1orf141, ACSL4, SH3RF1, AVIL, ZNF215, SMCHD1, EDA, ZDBF2, SHB, LIN54,
MMP13, ZNF175, DTWD1, RPL32, ENPP1, SEC24B, COX20, NF1, FAM24A, MAP9, CDH5, AKIP1, INTU, ATPAF1, MED14, SLC35E3, DSG4, GIMAP7, SLC35E1, HMMR, NANOGNB, GFM2, TIGD7, SLC9B2, FHL1,
ZNF607, FAM111B, SKA3, RMI2, CPE, CD84, EID1, FLT3, OPA3, CX3CR1, PLG, SLC22A3, CTBS, CCDC82, RBBP6, TM9SF3, FBXL3, ATP1A1, ZDHHC2, CASP7, SEC23A, COPS8, ZNF83, WDR44, NBN,
FAM120C, DISC1, PCDHA11, PCDHAC1, PCDHAC2, DUSP14, PCDHA12, CD200, IFRD1, PCDHA13, GNRHR, OXR1, GOLM2, TESPA1, BST1, PCDHA8, PLRG1, PRH2, PCDHA10, MIA2, HHEX, LSM5, ARHGAP6, PCDHA2, PCDHA7,
PCDHA5, LIPI, SHLD2, STARD4, PCDHA3, TOMM22, PCDHA1, GCNT1, FLACC1, PCDHA4, PCDHA6, PCDHA9, SFTA3, IFT81, SNX16, LVRN, BEX4, PUM1, HERC2, SH3GL3, MAP3K7, ATF1, ECM2, RHCE, RNFT1,
PACRGL, PNPLA4, GRIA4, DUSP8, ZCCHC10, ZNF333, DLAT, VPS37A, ANXA3, NT5C3B, ZNF420, ATG5, DDTL, MLF1, ARHGAP21, MEDAG, SLC25A36, RIOX2, ZNF257, KCTD16, EMCN, PDCD2, TTC8, VPS13C, ZNF302,
CMTM8, ZCCHC4, EREG, KERA, MBNL2, CEP135, MIER1, PHACTR3, RGS21, TRDN, RAB10, ZNF75D, CD163, IP6K2, DLGAP5, MXRA5, TC2N, LNP1, ABHD12, FBXO30, CHMP2B, RAP1A, ZNF26, FASTKD3, KAT6B,
CBY1, NALCN, ASCC3, LRRCC1, GABARAPL1, ALG10, ABHD10, ZNF407, COPB1, ANGEL2, ST8SIA6, CATSPERT, GPATCH11, PRP4K, PHKA1, PTF1A, SENP8, AIMP1, ZNF621, ANP32A, CCL16, DPYD, CTTNBP2, GTF3C4, RNF182,
CHAC2, SAP18, KDM5C, CCNH, TMED2, NPTX1, DARS2, ZNF260, RPL10, ZKSCAN5, PRDM8, JUN, NAAA, STON1, CEP44, DCDC2, STEAP2, EVI5, LEPR, POLR2K, ZNF781, FGD6, SLC4A8, SLC38A2, LGI2,
WASHC4, TMEM132B, TAC3, ZNF277, USP44, ZNF222, LURAP1L, YIPF5, RUNDC3B, PHIP, THBS1, TMEM106B, CATSPERD, DEPDC1, GREB1, PPP1CB, PI4K2B, ELOC, GPR34, ZIC5, F5, TOPBP1, RAG2, IDH3A, DHFR2,
TMEM100, DSG3, RAB6D, WDR12, PGR, ANKRD33B, LRIG3, CCDC144NL, POT1, OGT, MS4A6A, SCIN, WIF1, SERPINB2, CRISPLD1, HDAC9, SVIP, ARK2N, RFX3, VAPB, LSM14A, OTC, MMS22L, NOXRED1, ORMDL1,
MAP4K3, BCOR, KCTD8, HMGCS1, GP5, PRDM4, PLGLB2, SMC5, TOM1L1, PLGLB1, F2RL1, HOXD8, RNF139, HPGD, DUSP19, SLC25A40, ANKS1B, COBL, ASPH, RFESD, MAF, PTPRE, OR4N4, CRADD, MX1,
BLTP1, AADAT, ACTR6, PURG, KLRF1, DTNA, SPCS2, FUBP3, ITGAV, CEP162, PMAIP1, RMDN2, LIN7C, USP45, BLTP3B, NAA50, DNAJC10, HSPA9, DSTN, MCOLN3, IGF2BP3, C9orf152, CTR9, LUZP1, SUZ12,
ZNF667, LNX2, SPOCK3, CSRP3, LATS2, LGR4, GCSAM, WDR72, RUFY2, CNTN4, DDX5, KCTD9, GCSAML, MAP4K5, GINS1, MTX3, TBX22
